Gene set: pla2r1
Species: Homo sapiens
Database: Harmonizome dataset GeneRIF Biological Term Annotations
Description: phospholipase A2 receptor 1, 180kDa. This gene represents a phospholipase A2 receptor. The encoded protein likely exists as both a transmembrane form and a soluble form. The transmembrane receptor may play a role in clearance of phospholipase A2, thereby inhibiting its action. Polymorphisms at this locus have been associated with susceptibility to idiopathic membranous nephropathy. Alternatively spliced transcript variants encoding different isoforms have been identified.[provided by RefSeq, Sep 2010] (NCBI Entrez Gene Database, 22925)
Set type: biological term
Association: gene-biological term associations from literature-supported statements describing functions of genes
Measurement: association by literature curation

Genes (6):
HLA-DQA1, MME, MYC, PLA2G7, PLA2R1, THSD7A
